# Chronic prostatitis

Organism: Homo sapiens
Source: DisGeNET, all sources
Class: Disease or Syndrome

Score below 0.1, mostly text-mined (20):
- DPT (dermatopontin)
- SMN1 (survival of motor neuron 1, telomeric)
- SMN2 (survival of motor neuron 2, centromeric)
- AKT1 (AKT serine/threonine kinase 1)
- KLK3 (kallikrein related peptidase 3)
- BGLAP (bone gamma-carboxyglutamate protein)
- C3 (complement C3)
- CPB1 (carboxypeptidase B1)
- CRP (C-reactive protein)
- CTNNB1 (catenin beta 1)
- GHRH (growth hormone releasing hormone)
- HIF1A (hypoxia inducible factor 1 subunit alpha)
- IL10 (interleukin 10)
- PAEP (progestagen associated endometrial protein)
- TNF (tumor necrosis factor)
- SOCS3 (suppressor of cytokine signaling 3)
- HDAC9 (histone deacetylase 9)
- SIRT1 (sirtuin 1)
- PCA3 (prostate cancer associated 3)
- MIR146A (microRNA 146a)

UMLS: C0085696
